# Ischemic Attack, Transient

Organism: Homo sapiens
Source: Comparative Toxicogenomics Database

Therapeutic target genes (2):
- SOD1 (superoxide dismutase 1): PMID 12629175, 15829915, 16538228, 16868554
- ADORA1 (adenosine A1 receptor): PMID 23437309

Marker or mechanism genes (8):
- BAD (BCL2 associated agonist of cell death): PMID 12629175
- C3 (complement C3): PMID 23199288
- CASP9 (caspase 9): PMID 11333366
- CYCS (cytochrome c, somatic): PMID 11333366
- HTRA2 (HtrA serine peptidase 2): PMID 15306124
- ILK (integrin linked kinase): PMID 15472100
- NDRG2 (NDRG family member 2): PMID 23451161
- SOD2 (superoxide dismutase 2): PMID 11333366

Identifier: MESH:D002546
